telencephalon cell migration (GO:0022029)
Mus musculus, miEAA, GO Annotations indirect mature

microRNAs (14):
mmu-miR-34b-5p mmu-miR-17-5p mmu-miR-210-3p mmu-miR-124-3p mmu-miR-140-5p mmu-miR-15a-5p mmu-miR-758-3p mmu-miR-27b-3p mmu-miR-149-5p mmu-miR-5110 mmu-miR-654-3p mmu-miR-150-5p mmu-miR-340-5p mmu-miR-9-5p
